Disease: Meckel syndrome 2
Species: Xenopus laevis
Database: Alliance of Genome Resources disease annotations
Description: A Meckel syndrome that has material basis in an autosomal recessive mutation of the TMEM216 gene on chromosome 11q12.2.
Identifier: DOID:0070116
Synonyms: Meckel-Gruber syndrome, type 2; Meckel syndrome type 2; MKS2
Parent terms: is a Meckel syndrome; is a polycystic kidney disease; is a Encephalocele; is a Ciliary Motility Disorders
Evidence codes: IEA electronic annotation

Associated genes (1):
- tmem216.L (transmembrane protein 216 L homeolog): implicated via orthology, IEA based on TMEM216 (Hsa)
